Organism: Canis lupus familiaris
Source: Gene Ontology annotations
Aspect: biological process
Evidence codes: IEA electronic annotation

Genes annotated directly: involved in, IEA (6):
- ATP6AP1 (ATPase H+ transporting accessory protein 1)
- ATP6V0A2 (ATPase H+ transporting V0 subunit a2)
- ATP6V0D1 (ATPase H+ transporting V0 subunit d1)
- ATP6V1A (ATPase H+ transporting V1 subunit A)
- ATP6V1G1 (ATPase H+ transporting V1 subunit G1)
- VMA12 (vacuolar ATPase assembly factor VMA12)

Further genes annotated to more specific terms (2):
- CAV1 (caveolin 1)
- FOXO1 (forkhead box O1)

GO term: cellular response to increased oxygen levels
Any process that results in a change in state or activity of a cell (in terms of movement, secretion, enzyme production, gene expression, etc.) as a result of a stimulus reflecting an increase in the level of oxygen.
Identifier: GO:0036295
Synonyms: cellular response to raised oxygen levels
Parent terms: is a response to increased oxygen levels; is a cellular response to oxygen levels
Child terms with annotated genes: cellular response to hyperoxia (2)
